Organism: Homo sapiens
Source: Human Phenotype Ontology gene annotations

Genes with this phenotype in their diseases (3):
- AASS (aminoadipate-semialdehyde synthase): Hyperlysinemia (ORPHA:2203, occasional)
- PYCR2 (pyrroline-5-carboxylate reductase 2): leukodystrophy, hypomyelinating, 10 (OMIM:616420, 1/4)
- RNU4-2 (RNA, U4 small nuclear 2): neurodevelopmental disorder with hypotonia, brain anomalies, distinctive facies, and absent language (OMIM:620851, 1/50)

Phenotype: Hypoplasia of the antihelix
Developmental hypoplasia of the antihelix.
Identifier: HP:0009739
Synonyms: Hypoplastic antihelix
Parent terms: is a Abnormal antihelix morphology
